# PMC9528698-NIHMS1835045-supplement-Supp Table 34 9.Xlsx-Control TTN-Gene TTN

Organism: Homo sapiens
Source: Enrichr library Rummagene kinases
Set type: gene sets mined from supplementary tables of open-access papers
Resource: https://rummagene.com/

Genes (197):
A2M, ACSL1, ACTB, ADAM23, ADAMTS5, ADAMTS6, ADAMTSL1, AKR1C1, AKR1C2, AKR1C3, AKR1C4, ANGPT2, ANXA1, APOD, APOL6, ARHGAP22, ARID5B, BAALC, BATF2, BCL2L14, BMAL2, BST2, C1R, C2CD4B, CACNB2,
CALCRL, CAV2, CAVIN3, CCDC196, CCDC85B, CCL2, CCND1, CD34, CD63, CDH13, CDKN2D, CEACAM1, CEACAM5, CEACAM6, CEACAM7, CFD, CFL1, CHODL, CLMP, COL15A1, COL5A3, CPLX1, CXCL10, DACH1, DCN,
DDX39A, DPYSL3, DTD1, DTX3, DYNLT5, DYSF, EFNB1, EMCN, EMP3, ENO1, EPHA3, ESR2, ETS2, EVA1A, FABP4, FABP5, FABP5P3, FADS3, FAM167B, FTL, GALE, GASK1B, GIMAP7, GNG11, GPRC5B,
GRIK1, GSS, GUCY1A1, GUCY1A2, GUCY1B1, H2AC4, H2AC8, H2AJ, HMGN3, HRCT1, HS3ST1, ICAM1, IER3, IFI27, IFI27L1, IFI27L2, IFITM2, IFITM3, IGFBP5, IGFBP7, IL15, IQCK, ISM1, KAZN, KDR,
KIFC3, KITLG, LAP3, LPAR6, LSM7, LURAP1L, LY96, M6PR, MAGEH1, MAP3K8, MEGF11, MEOX1, MGST1, MMRN2, MYH6, MYL6, NID2, NMI, NR2F2, NR5A2, NRN1, NUTF2, OLFML2A, OPN5, PBDC1,
PCBP1, PCNA, PIK3C2G, PIM3, PLA2G2A, PLAU, PLK2, PLS3, PNRC1, PPIB, PPM1H, PSG1, PSG3, PSG4, PSG6, PSG7, PSG8, PSG9, PTGER4, PTMA, PTP4A3, RABAC1, RAN, RCN1, REEP2,
RELL1, RGS16, RNASE1, RPL13A, RPS11, RPS14, RPS18, RPS19, RPS6KL1, S100A11, S100A6, SELE, SEMA3A, SEMA6B, SH3BGRL3, SLC25A21, SLC38A4, SLC3A2, SNCG, SPARC, SYCE1L, TBX3, TCEAL9, TGFB2, TGFBR2,
THSD7A, TIMP1, TINAGL1, TLL1, TM4SF1, TMED4, TMEM160, TMEM273, TMEM88, TMSB4X, TNFSF10, TRIML2, TUBA1B, UBE2J1, UGCG, VCAM1, VIM, WFDC1, XKR4, ZFP36L1, ZFP36L2, ZNF608

Study: PMC9528698
